Disease: vulva squamous cell carcinoma
Species: Rattus norvegicus
Database: Alliance of Genome Resources disease annotations
Description: A vulva carcinoma and has material basis in squamous cells and is located in the epidermis of the vulvar tissue.
Identifier: DOID:2101
Synonyms: squamous cell carcinoma of vulva; vulvar epidermoid carcinoma; vulvar squamous cell carcinoma
Parent terms: is a vulva carcinoma; is a squamous cell carcinoma
Evidence codes: IEA electronic annotation

Associated genes (5):
- Cdc25a (cell division cycle 25A): marker via orthology, IEA based on CDC25A (Hsa)
- Cdc25b (cell division cycle 25B): marker via orthology, IEA based on CDC25B (Hsa)
- Cdc25c (cell division cycle 25C): marker via orthology, IEA based on CDC25C (Hsa)
- Sfn (stratifin): implicated via orthology, IEA based on SFN (Hsa)
- Sfnl1 (stratifin like 1): implicated via orthology, IEA based on SFN (Hsa)
